# CTCFL (part 2 of 2)

Organism: Homo sapiens
Source: Harmonizome dataset ENCODE Transcription Factor Targets
Set type: transcription factor
Association: target gene-transcription factor associations by binding of transcription factor near transcription start site of gene
Measurement: transcription factor DNA-binding by ChIP-seq

CCCTC-binding factor (zinc finger protein)-like. CCCTC-binding factor (CTCF), an 11-zinc-finger factor involved in gene regulation, utilizes different zinc fingers to bind varying DNA target sites. CTCF forms methylation-sensitive insulators that regulate X-chromosome inactivation. This gene is a paralog of CTCF and appears to be expressed primarily in the cytoplasm of spermatocytes, unlike CTCF which is expressed primarily in the nucleus of somatic cells. CTCF and the protein encoded by this gene are normally expressed in a mutually exclusive pattern that correlates with resetting of methylation marks during male germ cell differentiation. Multiple alternatively spliced transcript variants encoding different isoforms have been found for this gene. [provided by RefSeq, Jun 2012] (NCBI Entrez Gene Database, 140690)

Genes, continued:
MIR3661, MIR3663, MIR3680-1, MIR3684, MIR3687-1, MIR375, MIR3913-1, MIR3913-2, MIR3917, MIR3936HG, MIR3960, MIR425, MIR4291, MIR4466, MIR4469, MIR4488, MIR4505, MIR4513, MIR4515, MIR4531, MIR4540, MIR4647, MIR4651, MIR4658, MIR4664,
MIR4666A, MIR4683, MIR4697, MIR4712, MIR4738, MIR4740, MIR4750, MIR4757, MIR4761, MIR4767, MIR4784, MIR4787, MIR4792, MIR484, MIR636, MIR638, MIR663A, MIR663B, MIR718, MIR760, MIR762, MIR769, MIR770, MIR9-1, MIR92B,
MIR937, MIRLET7I, MIS18BP1, MISO1, MIX23, MKNK2, MKRN2, MKS1, MLH1, MLLT1, MLLT10, MLLT11, MLNR, MLYCD, MMAA, MMP11, MMP17, MND1, MOAP1, MOB3A, MOGS, MON1A, MORC1, MORC2, MORF4L1,
MORF4L2, MORN1, MORN5, MOV10, MPC1, MPC2, MPLKIP, MPP2, MPV17, MRAS, MRFAP1L1, MRGPRG, MRGPRG-AS1, MRGPRX4, MRM1, MRM3, MRPL11, MRPL12, MRPL14, MRPL17, MRPL23, MRPL34, MRPL36, MRPL38, MRPL39,
MRPL40, MRPL41, MRPL42, MRPL50, MRPL54, MRPL57, MRPL58, MRPS12, MRPS16, MRPS2, MRPS22, MRPS33, MRPS34, MRPS7, MRTO4, MSANTD3, MSC, MSI1, MSL3, MSRB2, MST1, MST1P2, MSTO2P, MT1DP, MT1IP,
MTCH2, MTDH, MTERF1, MTF1, MTFP1, MTFR1, MTFR1L, MTFR2, MTG1, MTHFD1L, MTHFD2, MTHFS, MTIF2, MTMR1, MTMR3, MTMR6, MTMR9, MTRES1, MTURN, MTX1, MTX2, MUC1, MUCL3, MUS81, MUTYH,
MXD1, MXD3, MYC, MYCBP, MYCBP2, MYCL, MYDGF, MYH10, MYH16, MYH7B, MYL12B, MYL6, MYL6B, MYL9, MYLIP, MYO15B, MYO18A, MYO19, MYO1D, MYO1F, MYO5A, MYO5B, MYOM3, MYRF, MYRIP,
MYSM1, MZF1, MZT2A, MZT2B, N4BP1, N4BP2, N4BP3, NAA38, NAA80, NABP2, NADK, NAE1, NAGPA, NALF1, NALF2, NANOS1, NAPA, NAPB, NASP, NAT10, NBN, NBPF1, NBPF15, NBR1, NCAPD3,
NCAPG, NCAPG2, NCAPH, NCBP2, NCBP3, NCK2, NCKAP1, NCKIPSD, NCOA4, NCOA5, NCS1, NDC1, NDE1, NDRG1, NDRG3, NDST2, NDUFA6, NDUFA8, NDUFAB1, NDUFAF3, NDUFAF4, NDUFB10, NDUFB11, NDUFB2, NDUFB6,
NDUFB7, NDUFS6, NDUFS7, NDUFV1, NEAT1, NECAB2, NECAB3, NECAP2, NECTIN1, NECTIN2, NEDD4, NEFH, NEIL2, NEK1, NEK5, NEK8, NELFA, NELFB, NEMF, NENF, NES, NETO2, NEURL2, NEURL3, NEUROG2,
NFASC, NFATC1, NFATC3, NFE2, NFE2L2, NFE2L3, NFIL3, NFKB2, NFKBIA, NFKBIE, NFS1, NFU1, NFYC, NGFR, NHEJ1, NHERF1, NHSL1-AS1, NHSL3, NICOL1, NIP7, NIPA2, NIPAL1, NIPAL3, NIPSNAP2, NIT2,
NKD1, NKD2, NKIRAS1, NLE1, NLRP8, NLRX1, NME2, NME3, NME4, NME9, NMI, NMNAT3, NMRAL1, NMT2, NMU, NMUR1, NOB1, NOC3L, NOCT, NOG, NOL11, NOL3, NOL4L, NOL7, NOL9,
NOM1, NOMO1, NOMO3, NOP10, NOP53, NOTUM, NOXA1, NPAT, NPBWR1, NPC1, NPDC1, NPHP4, NPPB, NPPC, NPR3, NPRL2, NPTXR, NQO2, NR1H3, NR2C1, NR2C2AP, NR2F1, NR4A1, NR4A2, NR4A3,
NR6A1, NRARP, NRBF2, NRF1, NRG2, NRN1L, NRTN, NRXN2, NSFL1C, NSG1, NSMAF, NSMCE1, NSMCE4A, NSUN4, NT5C, NT5DC1, NT5DC2, NTAQ1, NTHL1, NTMT1, NTRK1, NTRK2, NUAK2, NUB1, NUBP2,
NUCB1, NUDCD3, NUDT14, NUDT15, NUDT17, NUDT18, NUDT3, NUDT7, NUDT8, NUP153, NUP205, NUP210, NUP37, NUP98, NUS1, NUSAP1, NWD1, NXF1, NXPH1, NXPH3, NYAP1, OAF, OAS2, OAZ1, OC90,
OCA2, ODAD1, ODAD3, ODAD4, ODR4, OGFR, OIP5, OLFML3, OMA1, OMP, OPN3, OPTN, OR2A14, OR2L13, OR2T1, ORAI1, ORC1, ORC2, ORC6, OSBPL3, OSBPL6, OSBPL7, OSGEPL1, OSGIN2, OST4,
OSTCP1, OTOP2, OTUD3, OTUD4, OTUD7B, OTULIN, OTX1, OVCA2, OXGR1, OXLD1, OXR1, OXTR, P2RX4, P4HA1, P4HA2, P4HA3, PA2G4, PABIR1, PABPC1, PABPC1L, PABPC4, PACC1, PACS1, PAFAH1B1, PAFAH1B2,
PAFAH2, PAGE1, PAGE4, PAGR1, PAIP1, PAK1, PAK4, PALM, PALM3, PALS2, PANK2, PAQR3, PAQR4, PAQR8, PARK7, PARL, PARP1, PARP12, PARP16, PARP3, PARP6, PARPBP, PARVA, PATL1, PATL2,
PATZ1, PAX5, PAX6, PAX6-AS1, PAX9, PAXBP1, PBLD, PCBD2, PCBP2, PCCB, PCDH1, PCDH12, PCDH8, PCDHA11, PCDHA12, PCDHA4, PCDHAC1, PCDHB10, PCDHB9, PCDHGA6, PCGF1, PCGF2, PCGF5, PCID2, PCIF1,
PCK2, PCM1, PCMTD2, PCNA, PCNP, PCNT, PCNX1, PCNX3, PCOLCE, PCOTH, PCSK6, PCSK7, PCTP, PCYOX1, PCYT2, PDAP1, PDCD10, PDCD4, PDE4A, PDE5A, PDE7B, PDE8A, PDF, PDGFA, PDGFRL,
PDHB, PDIA4, PDLIM3, PDLIM7, PDRG1, PDS5A, PDXK, PDZD9, PEAK1, PEAR1, PEG10, PELI1, PELI3, PEMT, PES1, PEX1, PEX12, PEX5, PEX7, PFDN4, PFKFB2, PFKFB4, PFKM, PFKP, PGAM1,
PGAP2, PGBD2, PGCKA1, PGLYRP1, PGRMC2, PHAX, PHF10, PHF19, PHF20, PHF7, PHKA2, PHKG1, PHLDA1, PHLDA2, PHLDB1, PHLPP1, PHTF2, PI4KA, PIERCE1, PIEZO1, PIGB, PIGC, PIGH, PIGO, PIGP,
PIGU, PIGV, PIGW, PIGZ, PIK3AP1, PIK3R2, PIK3R3, PILRA, PIM2, PIN1, PINK1, PINX1, PIP5K1C, PIPOX, PIR, PISD, PITPNA, PITPNC1, PITPNM1, PITX3, PKD2L2, PKHD1, PKN1, PKN2, PKN3,
PKNOX2, PKP4, PLAGL1, PLAGL2, PLAUR, PLCB2, PLCB3, PLCD3, PLCL1, PLD3, PLEC, PLEKHA1, PLEKHA2, PLEKHA5, PLEKHA7, PLEKHA8P1, PLEKHG2, PLEKHG4, PLEKHG7, PLEKHH3, PLEKHJ1, PLK3, PLOD3, PLPP6, PLPPR2,
PLSCR3, PMPCB, PMS2P4, PMVK, PNCK, PNISR, PNMT, PNO1, PNPLA4, PNPLA6, PNPLA7, PNRC1, POC1B, POC1B-GALNT4, POFUT1, POFUT2, POFUT3, POFUT4, POGK, POGLUT2, POLDIP3, POLG, POLG2, POLM, POLR1B,
POLR1G, POLR2C, POLR2D, POLR2H, POLR2J, POLR2J2, POLR2J3, POLR2J4, POLR3A, POLR3B, POLR3E, POLR3G, POLR3H, POLRMT, POM121, POMGNT2, POMK, POMT2, POP1, POP7, POR, POU2F1, POU3F1, POU6F1, PPA2,
PPARA, PPARD, PPARGC1B, PPDPF, PPFIBP2, PPIB, PPIF, PPIL4, PPIL6, PPM1F, PPM1H, PPM1J, PPOX, PPP1CA, PPP1CB, PPP1R14A, PPP1R14B, PPP1R16B, PPP1R37, PPP1R3D, PPP1R3E, PPP1R9B, PPP2CA, PPP2CB, PPP3CA,
PPP3CA-DT, PPP3CC, PPP4C, PPP4R1, PPP4R2, PPP4R3B, PPP5C, PPP6C, PPP6R2, PPRC1, PPY, PRAME, PRCD, PRDM4, PRDX1, PRDX3, PRDX5, PRDX6, PRELID1, PRELID2, PREP, PRICKLE3, PRIMPOL, PRKAA1, PRKAB1,
PRKAB2, PRKAG1, PRKCA, PRKCE, PRKCG, PRKCQ, PRKCSH, PRKD1, PRMT1, PRMT2, PRMT2IP, PRMT3, PRMT5, PROCA1, PROS1, PROSER2, PRP4K, PRPF18, PRPF38A, PRPF40A, PRPF40B, PRPF6, PRPH, PRPS1, PRR14,
PRR23B, PRR23C, PRR5, PRR7, PRRC2C, PRRT1, PRSS12, PRSS21, PRSS27, PRSS30P, PRSS33, PRSS38, PRSS41, PRSS48, PRSS50, PRTFDC1, PSCA, PSD3, PSD4, PSEN2, PSMA3, PSMA4, PSMA7, PSMB1, PSMB7,
PSMC3IP, PSMC4, PSMC5, PSMD1, PSMD11, PSMD6, PSMD8, PSMD9, PSMG3, PSRC1, PSTK, PTBP3, PTDSS2, PTGER1, PTGR1, PTH2, PTHLH, PTK2, PTK6, PTMA, PTMS, PTP4A2, PTPN11, PTPN18, PTPN9,
PTPRCAP, PTPRM, PTPRS, PTPRT, PTRHD1, PTS, PUDP, PUM2, PURA, PUS7, PUS7L, PVRIG, PWWP2B, PXK, PXN, PXT1, PXYLP1, PYGB, PYM1, QDPR, QPCTL, QRFP, QSER1, QSOX1, R3HCC1,
R3HCC1L, RAB11A, RAB11FIP1, RAB12, RAB14, RAB1A, RAB1B, RAB24, RAB26, RAB27A, RAB2B, RAB32, RAB33B, RAB34, RAB3A, RAB3B, RAB3GAP2, RAB3IL1, RAB3IP, RAB6A, RAB8A, RABGEF1, RABGGTA, RABL2B, RAC1,
RAC3, RAD1, RAD21, RAD21-AS1, RAD51, RAD51D, RAD51L3-RFFL, RAD52, RADIL, RALA, RALB, RALGDS, RAN, RANBP1, RANBP3, RANBP9, RANGAP1, RAP1B, RAP1GAP, RAP2C, RAPGEF3, RARS1, RASA2, RASAL1, RASD1,
RASGEF1C, RASGRP1, RASGRP2, RASIP1, RASL11A, RASSF7, RAVER2, RBBP4, RBBP5, RBBP6, RBFA, RBIS, RBM10, RBM15, RBM15B, RBM17, RBM19, RBM22, RBM3, RBM34, RBM38, RBM39, RBM45, RBM48, RBM6,
RBM8A, RBPJL, RBSN, RCAN1, RCBTB1, RCC2, RCOR1, RCOR2, RCOR3, RDH10, RDX, REDIC1, REEP4, REEP5, RELA, RELN, RELT, REPS1, RER1, RERG, RESF1, RETREG2, REV1, REX1BD, REXO1,
REXO2, RFC2, RFESD, RFFL, RFK, RFX7, RGL2, RGS10, RGS9, RGS9BP, RHBDL1, RHCG, RHEB, RHEBL1, RHOBTB3, RHOC, RHOF, RHOG, RHOQ, RHOT1, RHOT2, RHOV, RHPN1, RHPN1-AS1, RIC8B,
RIDA, RIF1, RILP, RILPL1, RIMS1, RINT1, RIOX2, RIPOR3, RLIM, RMC1, RMDN1, RMND1, RMRP, RNASEH2B, RNASEH2C, RNASEK, RNASEK-C17orf49, RND2, RND3, RNF123, RNF139, RNF141, RNF144A, RNF146, RNF166,
RNF168, RNF170, RNF187, RNF2, RNF207, RNF213, RNF214, RNF215, RNF216, RNF216P1, RNF217-AS1, RNF25, RNF38, RNF7, RNPEP, RNPEPL1, RNU11, RNU12, RNU5D-1, RNU5E-1, ROBO3, ROCK1P1, ROCK2, ROM1, ROMO1,
ROR2, RP9, RPAP3, RPGR, RPIA, RPL10, RPL10A, RPL11, RPL15, RPL18A, RPL23A, RPL26, RPL26L1, RPL3, RPL32, RPL32P3, RPL36, RPL36A, RPL36A-HNRNPH2, RPL36AL, RPL38, RPL39L, RPL41, RPL5, RPL7,
RPL7L1, RPLP0, RPLP2, RPP14, RPP25, RPP25L, RPP40, RPRD1B, RPRD2, RPRML, RPS14, RPS15, RPS17, RPS19, RPS20, RPS27L, RPS3, RPS3A, RPS6KA1, RPS6KA5, RPS6KB2, RPS8, RPSA, RPUSD1, RPUSD2,
RRAD, RRAGA, RRAGB, RRBP1, RREB1, RRP1, RRP12, RRP1B, RRP7A, RRP8, RRP9, RRS1, RSAD1, RSBN1, RSBN1L, RSF1, RSKR, RSL24D1, RSPH3, RSPH6A, RSRP1, RTKN, RTL10, RTL8A, RTN3,
RTN4, RTN4R, RTN4RL1, RTN4RL2, RUBCN, RUFY2, RUFY4, RUNDC1, RUSC1-AS1, RUSC2, RUVBL2, RWDD1, RWDD3, RXRA, S100A1, SAAL1, SACK1D, SACK1H, SAE1, SAGE1, SAMD1, SAMD10, SAMD11, SAMD13, SAMD15,
SAMD3, SAMD4A, SAMD4B, SAMHD1, SARAF, SARS2, SAT1, SATB2, SAXO4, SCAF11, SCAF4, SCAF8, SCAND1, SCAP, SCARB1, SCARNA13, SCARNA16, SCARNA2, SCML2, SCN3B, SCN8A, SCNN1A, SCNN1G, SCO1, SCO2,
SCRIB, SDC1, SDC3, SDC4, SDF2L1, SDHA, SDHAF1, SDHAF2, SDHAF3, SDHC, SDK1, SEC13, SEC14L1, SEC23A, SEC24B, SEC24B-AS1, SECISBP2, SELENOM, SELENON, SELENOT, SEMA3F, SEMA4B, SEMA4C, SEMA5A, SEMA5B,
SEMA6B, SENP1, SENP3, SENP3-EIF4A1, SEPHS1, SEPHS2, SEPT5-GP1BB, SEPTIN2, SEPTIN7, SEPTIN7P9, SEPTIN9, SERF2, SERPINB1, SERPINB9, SERPIND1, SERPINI1, SERTAD1, SERTAD2, SESN1, SETD1A, SETD2, SETDB1, SETDB2, SETMAR, SF1,
SF3A2, SF3A3, SFI1, SFN, SFR1, SFRP4, SFRP5, SFT2D3, SFTPA1, SFTPA2, SGCE, SGF29, SGMS1, SGPL1, SGPP1, SGSM2, SGTA, SH2B1, SH2B3, SH2D4A, SH2D4B, SH2D6, SH3BP5L, SH3GL1, SH3GL3,
SH3GLB1, SH3KBP1, SH3RF1, SH3YL1, SHARPIN, SHB, SHBG, SHC4, SHLD2, SHROOM1, SIAH2, SIK1, SINHCAF, SIRAL2, SIRT1, SIRT4, SIRT5, SIVA1, SIX5, SKA3, SKIL, SLC11A2, SLC12A2, SLC13A5, SLC15A4,
SLC16A1, SLC16A13, SLC17A5, SLC18A1, SLC18B1, SLC19A1, SLC19A2, SLC1A4, SLC1A5, SLC20A1, SLC22A17, SLC22A23, SLC22A5, SLC22A8, SLC23A3, SLC25A10, SLC25A17, SLC25A19, SLC25A22, SLC25A37, SLC25A38, SLC25A4, SLC25A42, SLC25A44, SLC25A45,
SLC25A48, SLC25A5, SLC25A5-AS1, SLC25A51, SLC26A10P, SLC26A2, SLC26A5, SLC26A6, SLC27A2, SLC27A4, SLC29A3, SLC2A1, SLC2A11, SLC2A4, SLC2A8, SLC30A1, SLC30A10, SLC30A4, SLC30A5, SLC30A9, SLC31A2, SLC32A1, SLC33A2, SLC35B1, SLC35B2,
SLC35B4, SLC35C1, SLC35E2A, SLC35E4, SLC35F2, SLC35G1, SLC37A3, SLC37A4, SLC38A1, SLC38A5, SLC38A7, SLC39A1, SLC39A13, SLC39A14, SLC39A8, SLC43A2, SLC48A1, SLC4A2, SLC4A8, SLC52A2, SLC60A1, SLC60A2, SLC61A1, SLC66A1, SLC68A1,
SLC6A8, SLC6A9, SLC7A2, SLC7A6, SLC9A1, SLC9A5, SLCO3A1, SLCO4A1, SLCO6A1, SLIRP, SLIT3, SMAD3, SMAD4, SMAD7, SMARCB1, SMARCC2, SMARCD1, SMARCD2, SMCHD1, SMCO4, SMG7-AS1, SMIM11, SMIM12, SMIM13, SMIM29,
SMIM45, SMIM5, SMIM7, SMIM8, SMPD2, SMPD4, SMS, SMTN, SMUG1, SMURF2, SMYD3, SMYD5, SNAI1, SNAP29, SNAPC2, SNAPC4, SNAPC5, SNAPIN, SNAR-G1, SNAR-G2, SNAR-H, SNAR-I, SNHG10, SNHG11, SNHG12,
SNHG20, SNHG5, SNHG7, SNORA13, SNORA14A, SNORA14B, SNORA16A, SNORA17A, SNORA17B, SNORA44, SNORA52, SNORA6, SNORA61, SNORA70, SNORA71D, SNORA71E, SNORA7A, SNORA84, SNORD115-22, SNORD116-3, SNORD116-9, SNORD124, SNORD12C, SNORD139, SNORD15A,
SNORD36A, SNORD36C, SNORD42A, SNORD42B, SNORD43, SNORD46, SNORD4B, SNORD50A, SNORD50B, SNORD54, SNORD55, SNORD60, SNORD83A, SNRK, SNRNP40, SNRPC, SNRPD1, SNRPD2, SNRPE, SNRPF, SNU13, SNX15, SNX16, SNX17, SNX18,
SNX19, SNX3, SNX30, SNX33, SNX9, SOAT1, SOCS1, SOCS2, SOCS3, SOCS5, SOD2, SOD3, SOFU1, SORCS2, SORL1, SORT1, SOS1, SOX10, SP1, SP2, SP9, SPACDR, SPAG1, SPAST, SPATA17,
SPATA24, SPATA2L, SPATA31E1, SPATC1L, SPATS2, SPECC1, SPEF2, SPEG, SPHK1, SPIN1, SPMIP4, SPN, SPOCD1, SPOCK1, SPPL3, SPR, SPRED2, SPRY1, SPRY4, SPRYD4, SPRYD7, SPSB2, SPSB3, SPTBN5, SQSTM1,
SRBD1, SRC, SRCIN1, SRD5A3, SREBF2, SRF, SRGAP1, SRP54, SRP9, SRPK3, SRPRB, SRPX, SRRM1, SRRM3, SRRT, SRSF10, SRSF2, SRSF4, SRSF8, SRSF9, SRXN1, SS18L1, SSBP1, SSBP3, SSBP4,
SSH2, SSNA1, SSR4, SSRP1, SSX2IP, ST3GAL2, ST3GAL4, ST3GAL5, ST6GAL1, ST6GALNAC4, ST7, ST7-AS1, ST7-OT4, STAG1, STAG2, STAG3L4, STAM2, STARD10, STARD5, STARD7, STAT6, STAU2, STC2, STEAP1, STEAP1B,
STEAP2, STING1, STIP1, STK10, STK17A, STK24, STK26, STK35, STK36, STK4, STMN1, STMN3, STMP1, STN1, STOM, STOML1, STPG1, STRADB, STT3B, STUB1, STX10, STX17, STX1A, STXBP1, STXBP3,
STXBP4, STXBP5, STYX, SUB1, SUDS3, SUGCT, SUGP1, SUMF1, SUPT3H, SURF1, SURF2, SUZ12P1, SVIL, SYCE3, SYCP2, SYCP2L, SYMPK, SYNE2, SYNGAP1, SYNGR1, SYNGR4, SYNJ2, SYNM, SYNRG, SYS1,
SYS1-DBNDD2, SYT12, TAB2, TACR1, TADA1, TADA2B, TAF10, TAF15, TAF1C, TAF6L, TAF7, TAF8, TAFA3, TAGLN2, TALDO1, TANGO2, TARBP1, TARBP2, TARS3, TAS1R1, TATDN2, TBC1D10B, TBC1D14, TBC1D2, TBC1D24,
TBC1D2B, TBC1D4, TBC1D9B, TBCC, TBCE, TBKBP1, TBL3, TBP, TBX1, TBX10, TBX18, TBX21, TBX3, TBX6, TCAIM, TCEAL1, TCERG1, TCF12, TCF7L1, TCHP, TCL1A, TCN2, TCTN3, TDP1, TDP2,
TDRD7, TDRKH, TEAD3, TEAD4, TECTA, TEDC1, TEF, TEN1, TEN1-CDK3, TENT4A, TERF2, TERT, TESK1, TESK2, TEX11, TEX19, TEX261, TEX29, TFAP4, TFEB, TFIP11, TFR2, TGFB1, TGM2, THAP11,
THAP12, THAP2, THAP3, THAP7, THAP7-AS1, THAP8, THBS1, THBS3, THEM4, THEM6, THOC2, THOC3, THOC5, THOC6, THOC7, THRA, THRB, THUMPD1, TIGD1, TIGD2, TIGD4, TIGD6, TIMCC, TIMM44, TINF2,
TIPARP, TIPARP-AS1, TIPRL, TJP1, TK1, TKFC, TLCD1, TLCD4-RWDD3, TLCD5, TLE3, TLE5, TLL2, TLN1, TLR5, TM2D3, TM6SF1, TM7SF2, TM7SF3, TM9SF3, TMBIM1, TMBIM4, TMC7, TMED3, TMED5, TMED8,
TMEM102, TMEM109, TMEM11, TMEM114, TMEM116, TMEM120A, TMEM121, TMEM123, TMEM127, TMEM128, TMEM131, TMEM132E, TMEM132E-DT, TMEM141, TMEM143, TMEM145, TMEM150A, TMEM164, TMEM167B, TMEM168, TMEM170A, TMEM175, TMEM179B, TMEM18, TMEM184A,
TMEM185B, TMEM192, TMEM200B, TMEM201, TMEM208, TMEM219, TMEM221, TMEM230, TMEM239, TMEM243, TMEM245, TMEM250, TMEM255B, TMEM256, TMEM256-PLSCR3, TMEM259, TMEM260, TMEM267, TMEM268, TMEM272, TMEM38A, TMEM39A, TMEM41A, TMEM44, TMEM50B,
TMEM51, TMEM51-AS1, TMEM52, TMEM60, TMEM62, TMEM63A, TMEM63B, TMEM64, TMEM65, TMEM80, TMEM82, TMEM92, TMEM94, TMEM95, TMOD1, TMOD2, TMOD3, TMPO, TMSB4X, TMT1B, TMTC4, TMX4, TNFAIP3, TNFAIP8, TNFRSF10D,
TNFRSF11A, TNFRSF12A, TNFRSF13C, TNFRSF1B, TNFRSF9, TNIP2, TNS2, TOE1, TOLLIP, TOMM20, TOMM20L, TOMM22, TOMM34, TOMM40L, TOMM6, TONSL, TOP2A, TOP3B, TOP6BL, TOR1B, TOR4A, TOX, TOX4, TP53, TP53BP2,
TP53I11, TP53I13, TP53I3, TPD52L1, TPD52L2, TPGS1, TPGS2, TPMT, TPP1, TPPP3, TPR, TPRA1, TPT1, TPTEP1, TPX2, TRA2B, TRADD, TRAF4, TRAF6, TRAF7, TRAK2, TRAM1, TRAM2, TRAPPC1, TRAPPC10,
TRAPPC12, TRAPPC14, TRAPPC3, TRAPPC5, TRAPPC6A, TRAPPC8, TREH, TRIB3, TRIM13, TRIM14, TRIM24, TRIM37, TRIM45, TRIM46, TRIM47, TRIM5, TRIM58, TRIM65, TRIM8, TRIO, TRIOBP, TRIP10, TRIP13, TRIP4, TRMO,
TRMT112, TRMT2A, TRPC2, TRPC4AP, TRRAP, TRUB2, TSC2, TSC22D2, TSC22D3, TSC22D4, TSEN2, TSEN34, TSEN54, TSFM, TSGA10IP, TSKS, TSLIG1, TSLIG3B, TSLIG3C, TSN, TSPAN12, TSPAN14, TSPAN33, TSPAN7, TSPOAP1,
TSPYL1, TSR1, TSR3, TSSC4, TTC13, TTC14, TTC21B, TTC22, TTC3, TTC31, TTC32, TTC33, TTC5, TTC7A, TTC9B, TTC9C, TTF2, TTI1, TTLL12, TTLL4, TTPAL, TUBA1B, TUBB2A, TUBB2B, TUBB4B,
TUBGCP2, TUBGCP4, TUG1, TULP2, TUT4, TWF2, TWSG1, TXNDC12, TXNDC9, TXNL4A, TXNRD1, TXNRD2, TXNRD3, TYMS, TYMSOS, TYRO3, TYW2, U2AF1, U2AF2, UBA6, UBAC1, UBAC2, UBAC2-AS1, UBALD1, UBC,
UBE2E3, UBE2J1, UBE2L6, UBE2Q1, UBE2Q2P1, UBE2V2, UBE2Z, UBE3A, UBE3D, UBE4B, UBFD1, UBOX5, UBP1, UBQLN1, UBQLN4, UBR2, UBR3, UBR7, UBTF, UBXN4, UCHL3, UCK1, UCK2, UFSP1, UGT8,
UIMC1, ULK3, UNC13A, UNC45A, UNC50, UNK, UNKL, UPF1, UQCC2, UQCC4, UQCC5, UQCRC1, UQCRH, URB1, URB1-DT, USB1, USF2, USF3, USH1G, USO1, USP12, USP15, USP2, USP20, USP22,
USP25, USP27X, USP3, USP31, USP32, USP36, USP38, USP4, USP42, USP45, USP47, USP49, USP53, USPL1, UST, UTP23, UTP25, UTP3, UTS2B, VAPB, VASP, VBP1, VCP, VDR, VEGFA,
VEGFB, VEZT, VILL, VIRMA, VMA22, VNN1, VOPP1, VPS13A, VPS13C, VPS13D, VPS18, VPS25, VPS26A, VPS26B, VPS33A, VPS35, VPS35L, VPS36, VPS37A, VPS37C, VPS37D, VPS4A, VPS8, VSIG10L, VSIR,
VSTM2B, VSTM2L, VSTM4, VTRNA2-1, VWA5B2, WARS2, WASHC2A, WASHC2C, WASL, WBP2, WBP4, WDFY2, WDFY3, WDFY3-AS2, WDR18, WDR19, WDR26, WDR27, WDR41, WDR45, WDR45B, WDR5, WDR6, WDR62, WDR70,
WDR73, WDR74, WDR75, WDR82, WDR86, WDR88, WDR89, WHAMM, WHAMMP2, WIPF2, WNK1, WNT1, WNT2B, WNT3A, WNT4, WNT9B, WRAP73, WRNIP1, WSCD1, WSCD2, WT1, WT1-AS, WWOX, WWP2, XIAP,
XK, XKR4, XKR8, XKR9, XPO6, XPOT, XRCC6, XRN2, XTBD1, XXYLT1, XYLB, YAF2, YBEY, YDJC, YIF1A, YJU2, YKT6, YME1L1, YOD1, YPEL1, YTHDF1, YTHDF2, YWHAB, YWHAG, YY1,
ZBBX, ZBTB1, ZBTB11, ZBTB17, ZBTB21, ZBTB24, ZBTB25, ZBTB33, ZBTB34, ZBTB39, ZBTB40, ZBTB42, ZBTB45, ZBTB7A, ZBTB7B, ZBTB8A, ZC3H10, ZC3H12A, ZC3H12C, ZC3H13, ZC3H6, ZC3H7A, ZC3H7B, ZC3HAV1, ZC4H2,
ZCCHC17, ZCCHC3, ZCCHC4, ZCCHC8, ZCCHC9, ZCWPW1, ZDHHC1, ZDHHC13, ZDHHC14, ZDHHC18, ZDHHC4, ZDHHC5, ZDHHC8BP, ZFAND4, ZFAS1, ZFC3H1, ZFP36, ZFP64, ZFP69B, ZFP91, ZFP91-CNTF, ZFPM1, ZFTA, ZFTRAF1, ZFX,
ZFYVE16, ZFYVE28, ZFYVE9, ZGPAT, ZGRF1, ZHX1, ZHX1-C8orf76, ZKSCAN5, ZKSCAN8, ZMIZ1, ZMYM2, ZMYM3, ZMYM4, ZMYND19, ZNF134, ZNF140, ZNF142, ZNF180, ZNF181, ZNF185, ZNF189, ZNF197, ZNF202, ZNF212, ZNF219,
ZNF22, ZNF22-AS1, ZNF236, ZNF239, ZNF25, ZNF250, ZNF251, ZNF253, ZNF256, ZNF263, ZNF266, ZNF268, ZNF280A, ZNF280B, ZNF280D, ZNF282, ZNF3, ZNF319, ZNF324B, ZNF326, ZNF337, ZNF33A, ZNF34, ZNF341, ZNF346,
ZNF354B, ZNF358, ZNF384, ZNF385A, ZNF396, ZNF398, ZNF417, ZNF425, ZNF436, ZNF436-AS1, ZNF438, ZNF451, ZNF460, ZNF480, ZNF485, ZNF487, ZNF496, ZNF507, ZNF511, ZNF518B, ZNF540, ZNF554, ZNF555, ZNF573, ZNF576,
ZNF580, ZNF582, ZNF584, ZNF585A, ZNF589, ZNF592, ZNF593, ZNF594, ZNF598, ZNF607, ZNF611, ZNF616, ZNF619, ZNF620, ZNF627, ZNF638, ZNF639, ZNF649, ZNF664, ZNF664-RFLNA, ZNF674, ZNF684, ZNF69, ZNF691, ZNF692,
ZNF696, ZNF697, ZNF7, ZNF70, ZNF702P, ZNF703, ZNF706, ZNF717, ZNF74, ZNF740, ZNF746, ZNF747, ZNF76, ZNF761, ZNF764, ZNF765, ZNF767P, ZNF768, ZNF771, ZNF772, ZNF777, ZNF783, ZNF786, ZNF788P, ZNF800,
ZNF808, ZNF815P, ZNF821, ZNF837, ZNF843, ZNF883, ZNFX1, ZNHIT1, ZNHIT2, ZNHIT6, ZNRD2, ZNRF2, ZRANB2, ZSCAN12, ZSCAN25, ZSCAN29, ZSCAN5B, ZSWIM8, ZW10, ZXDC, ZYG11A, ZYX

Link: http://www.ncbi.nlm.nih.gov/gene/140690
